# IKZF3 (IKAROS family zinc finger 3)

Organism: Homo sapiens
Source: ChEA3 tissue library, adipose
Content: genes co-expressed with the factor in samples of this tissue

Co-expressed genes (300):
CCL5, KLRD1, EXPH5, ACSL6, TVP23A, TLR10, SHC4, RIPOR2, FOXL2NB, AC073065.3, CYP4F3, TET2, USP49, MYO1G, RP11-583F2.1, SCN3B, DAPP1, YWHAQP5, ITK, CD226, CNGB1, ABHD18, AP000925.2, CREG2, SPN,
SYT5, AP4S1, SLC38A11, PLAC8, EFCAB3, SMG1P7, SLC4A8, CCDC144CP, STK4, ISG20, RICTOR, SNX27, CES3, MMS22L, KCNJ5, LY9, CLEC12A, CACNB4, CA13, PHIP, SEMA4D, SLC1A6, ZNF678, SRGAP1, PAX5,
ATXN7, KCNJ2, AIPL1, CAMK1D, NIN, NPFFR1, TEX21P, TTC7B, BIRC3, TMPRSS3, ZNF26, APOBEC3D, PRR14L, MGAT4C, PLCE1, SLFN13, GAD2, PDE10A, GPR22, RASGRP1, CDC42SE2, TIGIT, SERPINB9, RAB21, SIDT1,
PRRG3, MYO9A, RTEL1P1, GPR135, SIM2, KIR3DX1, HINFP, LAX1, SSTR2, SPECC1, FBXO48, PDE6B, S100PBP, SP100, CEP43, RP11-229P13.2, RP11-617J18.1, PXMP4, STX1B, IBA57, RNF152, FILIP1, PPARA, LIPH, XKR6,
CACNA1D, RHOH, CNTLN, NEUROD2, MED12L, PRLHR, CDKL5, MOGAT3, RPS6KA5, SLC25A45, PAX6, GAREM1, RALYL, ZNF562, SLA2, ZNF891, PIK3CD, RP11-503N18.5, NLRC3, PCDHA5, P2RX4, CYP1A2, APBA1, GBP5, HLA-DQA1,
CACNG2, GRIN2B, AAK1, CAMK2B, NT5DC3, KPNB1, BMPR1AP1, CCDC180, PAX1, LRRC69, SAG, HNRNPA1P54, ZNF121, TTC16, BTBD7P1, ZBTB25, FCRL2, CD40LG, WDR31, GVINP1, WHAMMP2, PIK3C3, PATJ, ITGAL, ZBP1,
KAT7, DLX6, RIC3, PRKCQ, LCLAT1, ASB3, PDZD7, OTUD7B, GPRIN3, NINL, KRABD5, B3GNT7, OCLN, DGKA, ZNF320, IKZF1, RUNX3, CNR2, RP11-437B10.1, ERVMER34-1, EPPK1, SLC17A8, SLFN12L, PDE7A, ZNF506,
GCNT4, SCIN, EFCAB11, KICS2, ICOS, KLHL6, CD5, BCL11B, TCF7, RESF1, TRIM41, MTO1, KSR2, TNRC6C, KLRK1, IL5RA, ZBTB8B, ONECUT2, ZNF570, ACOT11, NAALADL2, TNFRSF13C, PTPRC, SLC35F1, KLHL8,
ATP1B2, DSTYK, USP8, LEF1, PHC3, SHANK2, TNRC6B, DTHD1, DOCK8, CHST12, PDZD8, NUP210, ARHGEF12, HEPACAM, CEACAM1, IPCEF1, NPAS3, PSD4, UBASH3A, CLEC2D, KIF21B, METTL21A, PLEKHA3, LCOR, SP110,
LDB3, TBR1, GPR174, ZNF571, SIGLEC10, C2orf92, SLAMF1, THEMIS, TFAP2C, SLAMF6, CYTIP, PCDH9, ORC6, LCK, CEP41, TBX5, AMER3, AFG2A, ANKS1B, TRAF3IP3, ZNF548, HELB, TMEM156, PRRC2C, RP11-124L9.2,
CYB5R4, TOGARAM2, CDH7, AHDC1, PAG1, AC000367.1, ZNF746, IL7R, TXK, PYHIN1, YLPM1, FCRL3, RP5-994D16.11, TRAC, PTPN7, CLIP1, ZNF655, KAT6A, ZNF568, SNX20, MPZL3, LYST, C12orf42, PRDM1, SAMD3,
PIGR, ZNF462, REL, CD22, GEMIN6, CYP3A5, TRAV8-3, PARP8, ZBTB8A, CARMIL1, IL2RB, CD2, IGHJ3P, EEF1A1P14, CCDC18, SKIDA1, ZNF100, C12orf76, LIPG, GRAP2, SNX22, TRAT1, SH2D1A, ZC3H12D, PAN3
